# PROGESTERONE

Organism: Homo sapiens
Source: Enrichr library DGIdb Drug Targets 2024
Set type: protein targets of a drug or compound
Resource: https://dgidb.org/

Genes (47):
ABL1, AKR1C1, ALDH1A1, AR, ATF3, ATP7A, CARTPT, CP, CR2, CTSC, CYP1A2, CYP2C19, CYP2C9, CYP2D6, CYP3A4, EPHB1, ESR1, GFAP, IL2RA, MAPK1, NFE2L2, NME2, NPPC, NR3C1, NR3C2,
NRG1, OXTR, PAX2, PGR, PI3, PIK3CB, PMP22, PRKAB1, PTEN, PZP, RNASEH2A, ROCK2, RORC, RXRA, SLC2A1, SLC2A4, STS, TARDBP, TAT, TDP1, TGM2, TPM3
